# Pulmonary vein stenosis

Organism: Homo sapiens
Source: Enrichr library Rare Diseases AutoRIF Gene Lists
Set type: genes associated with a disease
Resource: https://amp.pharm.mssm.edu/geneshot/

Genes (88):
ACE ADAMTSL3 ADM AFP APC APCS APOE ARC ARSA ASL ATM ATR BAD BAX BCR C2 C5 C6 CAD CAST CBS CD34 CD68 CD99 CHAT
COIL CRP DCT EGFR FEV GAN HMOX1 HP ICAM1 IDE INA KIT KY LARS1 LPA MAL MARCO MESP1 MESP2 MIP MSN MTOR MVD MVP MYC
NF1 NMS NODAL NOS3 NUCLEOLIN OAT PAH PALM PDF PDGFRB PNP POLE POU5F1 PTS PVR RAN REN RHO SARAF SCARB1 SERPINE1 SHD SOX2 SPN SRI
STAR STS TAT TCF3 TG TGFB1 TLE5 TRO TTPA USP6 VIP VIT VWF
